neuroblast
Danio rerio, Alliance of Genome Resources curated wild-type expression

Identifier: ZFA:0009011
Synonyms: neuroblasts
Parent terms: is a neuronal stem cell
Child terms with annotated genes: neuroblast (sensu Vertebrata) (21)
Aspect: zebrafish anatomy

Genes expressed here (17):
- ascl1a (achaete-scute family bHLH transcription factor 1a): (Gastrula:Bud, RNA in situ) PMID:25446033
- ascl1b (achaete-scute family bHLH transcription factor 1b): (Gastrula:Bud, RNA in situ) PMID:25446033
- btbd6a (BTB domain containing 6a): (Segmentation:1-4 somites, RNA in situ) PMID:20080956
- dla (deltaA): (Segmentation:5-9 somites, RNA in situ) PMID:27339293; (Gastrula:Bud, RNA in situ) PMID:25446033; 2 more
- dlb (deltaB): (Pharyngula:Prim-5, RNA in situ) PMID:25299450
- dre-mir-107 (microRNA 107): (Hatching:Long-pec, RNA in situ) PMID:25662174
- elavl3 (ELAV like RNA binding protein 3): (Segmentation:1-4 somites, RNA in situ) PMID:26519518
- her2 (hairy-related 2): (Segmentation:1-4 somites, RNA in situ) PMID:25446033; (Gastrula:75%-epiboly, RNA in situ) PMID:25446033
- nes (nestin): (Pharyngula:Prim-25, RNA in situ) PMID:29793976
- neurog1 (neurogenin 1): (Pharyngula:Prim-5, RNA in situ) PMID:23342113; (Gastrula:Bud, RNA in situ) PMID:25446033; 3 more
- nr4a2b (nuclear receptor subfamily 4, group A, member 2b): (Pharyngula:Prim-5, RNA in situ) PMID:26095893; (Segmentation:14-19 somites, RNA in situ) PMID:26095893
- olig2 (oligodendrocyte lineage transcription factor 2): (Pharyngula:Prim-15, RNA in situ) PMID:22215807; (Segmentation:14-19 somites, RNA in situ) PMID:22215807
- pax2a (paired box 2a): (Pharyngula:Prim-5, RNA in situ) PMID:17215310; (Pharyngula:Prim-25, RNA in situ) PMID:17215310; 1 more
- prdm14 (PR domain containing 14): (Segmentation:1-4 somites, RNA in situ) PMID:23136389
- sox10 (SRY-box transcription factor 10): (Pharyngula:Prim-15, RNA in situ) PMID:33439865
- sox2 (SRY-box transcription factor 2): (Gastrula:75%-epiboly, RNA in situ) PMID:25446033; (Hatching:Long-pec, RNA in situ) PMID:25249466
- sox3 (SRY-box transcription factor 3): (Gastrula:75%-epiboly, RNA in situ) PMID:25446033

Further genes annotated to more specific terms (21):
- gfap (glial fibrillary acidic protein)
- slc1a3a (solute carrier family 1 member 3a)
- cyp19a1b (cytochrome P450 family 19 subfamily A member 1b)
- her4.1 (hairy-related 4, tandem duplicate 1)
- id1 (inhibitor of DNA binding 1, HLH protein)
- fbxw7 (F-box and WD repeat domain containing 7)
- kif11 (kinesin family member 11)
- mlc1 (modulator of VRAC current 1)
- cadm3 (cell adhesion molecule 3)
- hmx3a (H6 family homeobox 3a)
- mir9-6 (microRNA 9-6)
- glula (glutamate-ammonia ligase (glutamine synthase) a)
- hes1 (hes family bHLH transcription factor 1)
- sox11b (SRY-box transcription factor 11b)
- cxcl12a (C-X-C motif chemokine ligand 12a)
- lrp2a (low density lipoprotein receptor-related protein 2a)
- hepacama (hepatic and glial cell adhesion molecule a)
- crbn (cereblon)
- cxcr4a (C-X-C motif chemokine receptor 4a)
- park7 (parkinson protein 7)
- sox11a (SRY-box transcription factor 11a)
